Pathway: melatonin degradation II
Species: Homo sapiens
Database: Biocyc, Enrichment Map gene sets
Identifier: PWY-6399

Genes (1):
MAOA
